rickets
Homo sapiens, Enrichr library OMIM Expanded

Set type: genes associated with a disease
Resource: http://www.omim.org/downloads

Genes (85):
- CSNK2A1 (casein kinase 2 alpha 1)
- EP300 (EP300 lysine acetyltransferase)
- CTNNB1 (catenin beta 1)
- DRD1 (dopamine receptor D1)
- KPNA2 (karyopherin subunit alpha 2)
- ADCY5 (adenylate cyclase 5)
- HNF4A (hepatocyte nuclear factor 4 alpha)
- GIPC1 (GIPC PDZ domain containing family member 1)
- SMAD1 (SMAD family member 1)
- AKAP13 (A-kinase anchoring protein 13)
- DMP1 (dentin matrix acidic phosphoprotein 1)
- FGF23 (fibroblast growth factor 23)
- IGF1R (insulin like growth factor 1 receptor)
- NR2F1 (nuclear receptor subfamily 2 group F member 1)
- PIK3R1 (phosphoinositide-3-kinase regulatory subunit 1)
- AIP (AHR interacting HSP90 co-chaperone)
- RGS18 (regulator of G protein signaling 18)
- PLAG1 (PLAG1 zinc finger)
- CTBP1 (C-terminal binding protein 1)
- ARHGEF4 (Rho guanine nucleotide exchange factor 4)
- DRD2 (dopamine receptor D2)
- AHR (aryl hydrocarbon receptor)
- LHB (luteinizing hormone subunit beta)
- CRHR1 (corticotropin releasing hormone receptor 1)
- CGA (glycoprotein hormones, alpha polypeptide)
- POU2F1 (POU class 2 homeobox 1)
- STAT3 (signal transducer and activator of transcription 3)
- HNF1B (HNF1 homeobox B)
- CXCR2 (C-X-C motif chemokine receptor 2)
- IQGAP1 (IQ motif containing GTPase activating protein 1)
- TSHB (thyroid stimulating hormone subunit beta)
- CDX2 (caudal type homeobox 2)
- FOS (Fos proto-oncogene, AP-1 transcription factor subunit)
- OPRD1 (opioid receptor delta 1)
- NCOR2 (nuclear receptor corepressor 2)
- VDR (vitamin D receptor)
- GNAQ (G protein subunit alpha q)
- NHERF1 (NHERF family PDZ scaffold protein 1)
- CAV3 (caveolin 3)
- THRA (thyroid hormone receptor alpha)
- MEN1 (menin 1)
- TFAP2A (transcription factor AP-2 alpha)
- FUS (FUS DNA/RNA binding protein)
- ARNT (aryl hydrocarbon receptor nuclear translocator)
- JAK1 (Janus kinase 1)
- APC (APC regulator of Wnt signaling pathway)
- VIPR1 (vasoactive intestinal peptide receptor 1)
- ADRB2 (adrenoceptor beta 2)
- HPRHP (Hypophosphatemic rickets and hyperparathyroidism)
- CREB1 (cAMP responsive element binding protein 1)
- ADCY2 (adenylate cyclase 2)
- CDK1 (cyclin dependent kinase 1)
- HSP90AA1 (heat shock protein 90 alpha family class A member 1)
- CREBBP (CREB binding lysine acetyltransferase)
- SLC34A3 (solute carrier family 34 member 3)
- GTF2B (general transcription factor IIB)
- LHCGR (luteinizing hormone/choriogonadotropin receptor)
- CCND1 (cyclin D1)
- RELA (RELA proto-oncogene, NF-kB subunit)
- PTPRK (protein tyrosine phosphatase receptor type K)
- PPARA (peroxisome proliferator activated receptor alpha)
- HDAC2 (histone deacetylase 2)
- PTGIR (prostaglandin I2 receptor)
- GNAI2 (G protein subunit alpha i2)
- PTK2 (protein tyrosine kinase 2)
- CYP27B1 (cytochrome P450 family 27 subfamily B member 1)
- PTPN13 (protein tyrosine phosphatase non-receptor type 13)
- ADCY1 (adenylate cyclase 1)
- TSHR (thyroid stimulating hormone receptor)
- BUB1 (BUB1 mitotic checkpoint serine/threonine kinase)
- CAV1 (caveolin 1)
- CYP2R1 (cytochrome P450 family 2 subfamily R member 1)
- PPP2CA (protein phosphatase 2 catalytic subunit alpha)
- PTPRU (protein tyrosine phosphatase receptor type U)
- NFKB1 (nuclear factor kappa B subunit 1)
- ADORA2A (adenosine A2a receptor)
- JAK2 (Janus kinase 2)
- AXIN2 (axin 2)
- PRKACA (protein kinase cAMP-activated catalytic subunit alpha)
- CEBPA (CCAAT enhancer binding protein alpha)
- HNF1A (HNF1 homeobox A)
- HMGA2 (high mobility group AT-hook 2)
- CSNK2A2 (casein kinase 2 alpha 2)
- GNAS (GNAS complex locus)
- EGFR (epidermal growth factor receptor)
